# T cell apoptotic process

Organism: Rattus norvegicus
Source: Gene Ontology annotations
Aspect: biological process
Evidence codes: IEA electronic annotation; ISO sequence orthology; ISS sequence or structural similarity

Any apoptotic process in a T cell, a type of lymphocyte whose defining characteristic is the expression of a T cell receptor complex.

Genes annotated directly (5):
- Ebf4 (EBF transcription factor 4): involved in, IEA; ISO
- Faslg (Fas ligand): involved in, IEA; ISO
- Lmbr1l (limb development membrane protein 1-like): involved in, IEA; ISO
- Ripk1 (receptor interacting serine/threonine kinase 1): involved in, ISS; IEA; ISO
- Siva1 (SIVA1, apoptosis-inducing factor): involved in, ISO

Genes annotated directly: acts upstream of or within, ISO (5):
- Bcl10 (BCL10, immune signaling adaptor)
- Cyrib (CYFIP related Rac1 interactor B)
- Colgalt2 (collagen beta(1-O)galactosyltransferase 2)
- Kdelr1 (KDEL endoplasmic reticulum protein retention receptor 1)
- Lipa (lipase A, lysosomal acid type)

Shown not to apply (1):
- Bcl10 : acts upstream of or within, ISO

Further genes annotated to more specific terms (10):
- Akt1 (AKT serine/threonine kinase 1)
- Bak1 (BCL2-antagonist/killer 1)
- Bax (BCL2 associated X, apoptosis regulator)
- Bcl2l11 (Bcl2-like 11)
- Dffa (DNA fragmentation factor subunit alpha)
- Dnaja3 (DnaJ heat shock protein family (Hsp40) member A3)
- Fas (Fas cell surface death receptor)
- Gli3 (GLI family zinc finger 3)
- Il2ra (interleukin 2 receptor subunit alpha)
- Rps6 (ribosomal protein S6)

Identifier: GO:0070231
Synonyms: programmed cell death of T cells by apoptosis; T lymphocyte apoptosis; T-cell apoptosis; T-lymphocyte apoptosis
Parent terms: is a lymphocyte apoptotic process
Child terms with annotated genes: activation-induced cell death of T cells (6); thymocyte apoptotic process (5)
